Arntl (basic helix-loop-helix ARNT like 1)
Mus musculus, RegNetwork

Targets (28):
- Bhlhe40 (basic helix-loop-helix family, member e40)
- Bhlhe41 (basic helix-loop-helix family, member e41)
- Clock (clock circadian regulator)
- Cry1 (cryptochrome circadian regulator 1)
- Cry2 (cryptochrome circadian regulator 2)
- Csnk1d (casein kinase 1, delta)
- Csnk1e (casein kinase 1, epsilon)
- Dbp (D site albumin promoter binding protein)
- Epas1 (endothelial PAS domain protein 1)
- Ezh2 (enhancer of zeste 2 polycomb repressive complex 2 subunit)
- Gsk3a (glycogen synthase kinase 3 alpha)
- Gsk3b (glycogen synthase kinase 3 beta)
- Hif1a (hypoxia inducible factor 1, alpha subunit)
- Hlf (HLF transcription factor, PAR bZIP family)
- Kmt2a (lysine (K)-specific methyltransferase 2A)
- Nr1d1 (nuclear receptor subfamily 1, group D, member 1)
- Per1 (period circadian clock 1)
- Per2 (period circadian clock 2)
- Per3 (period circadian clock 3)
- Ppp1ca (protein phosphatase 1 catalytic subunit alpha)
- Rnf14 (ring finger protein 14)
- Rora (RAR-related orphan receptor alpha)
- Rorb (RAR-related orphan receptor beta)
- Rorc (RAR-related orphan receptor gamma)
- Shc1 (src homology 2 domain-containing transforming protein C1)
- Sirt1 (sirtuin 1)
- Ubc (ubiquitin C)
- Usp2 (ubiquitin specific peptidase 2)
